Organism: Mus musculus (genes given as human orthologs)
Source: Harmonizome dataset MPO Gene-Phenotype Associations
Set type: phenotype
Association: gene-phenotype associations from phenotyping studies of knockout mice
Measurement: association by various assays depending on phenotype

Genes (15):
CCL11, CCR3, CCR6, CHI3L1, FCER2, IL13, IL21R, IL4, KDM6B, LTB4R, PTGDR2, SELP, STAT6, TPSAB1, TRAF3IP2

Gene set: impaired eosinophil recruitment
reduced diffusion or accumulation of eosinophils in tissues or cells in response to a wide variety of substances released at the sites of inflammatory reactions (Mammalian Phenotype Ontology, MP_0008723)
Link: http://www.informatics.jax.org/searches/Phat.cgi?id=MP:0008723
